Gene set: GOMF_RNA_POLYMERASE_III_TYPE_3_PROMOTER_SEQUENCE_SPECIFIC_DNA_BINDING
Species: Mus musculus
Database: MSigDB 2026.2.Mm, GO molecular function
Description: RNA polymerase III type 3 promoter sequence-specific DNA binding
Exact source: GO:0001006

Members (7):
- Brf1 (BRF1, RNA polymerase III transcription initiation factor 90 kDa subunit)
- Bdp1 (B double prime 1, subunit of RNA polymerase III transcription initiation factor IIIB)
- Snapc3 (small nuclear RNA activating complex, polypeptide 3)
- Brf2 (BRF2, RNA polymerase III transcription initiation factor 50kDa subunit)
- Maf1 (MAF1 homolog, negative regulator of RNA polymerase III)
- Snapc4 (small nuclear RNA activating complex, polypeptide 4)
- Mtor (mechanistic target of rapamycin kinase)
